Organism: Drosophila melanogaster
Source: Gene Ontology annotations
Aspect: molecular function
Evidence codes: IBA biological aspect of ancestor; IDA direct assay; IPI physical interaction

Genes annotated directly (8):
- spz3 (spatzle 3): enables, IBA
- NT1 (Neurotrophin 1): enables, IDA (has input Tl; has input Toll-7) PMID:31088910; IBA
- Tehao (tehao): enables, IPI with Tl PMID:11881810
- spz5 (spatzle 5): enables, IDA (has input Tl; has input Toll-7) PMID:31088910; IBA
- spz6 (spatzle 6): enables, IDA (has input Toll-7) PMID:31088910; IBA
- spz (spatzle): enables, IPI with Tl PMID:12872120; IDA PMID:15197269; IPI with Tl PMID:17324925; IPI with Tl PMID:18347020; 3 more
- Myd88 (Myd88): enables, IDA PMID:11606776; IPI with Tl PMID:11743586
- spz4 (spatzle 4): enables, IBA

GO term: Toll binding
Binding to a Toll protein, a transmembrane receptor.
Identifier: GO:0005121
Synonyms: Tl binding; Toll receptor binding
Parent terms: is a signaling receptor binding
